ZNF226
Homo sapiens, miEAA, NPInter mature

microRNAs (28):
hsa-miR-200b-5p, hsa-miR-1226-3p, hsa-miR-425-5p, hsa-miR-135a-5p, hsa-miR-374a-3p, hsa-miR-135b-3p, hsa-miR-23b-3p, hsa-miR-129-1-3p, hsa-miR-199a-3p, hsa-miR-23a-3p, hsa-miR-489-3p, hsa-miR-382-5p, hsa-miR-374b-3p, hsa-miR-181b-3p, hsa-miR-4302, hsa-miR-576-3p, hsa-miR-3149, hsa-miR-199b-3p, hsa-miR-200c-3p, hsa-miR-129-2-3p, hsa-miR-4287, hsa-miR-130a-3p, hsa-miR-429, hsa-miR-224-5p, hsa-miR-4262,
hsa-miR-23c, hsa-miR-532-3p, hsa-miR-188-3p
